Compound: Kinome_548
Species: Homo sapiens
Database: DSigDB
Evidence: kinase inhibitor profiling, Roche panel

Targets (2):
- PLK4 (polo like kinase 4): Ki 10.0 nM
- CHEK2 (checkpoint kinase 2): Ki 0.630957 nM
